# phosphatidylinositol-3,4,5-trisphosphate binding

Organism: Sus scrofa
Source: Gene Ontology annotations
Aspect: molecular function
Evidence codes: IBA biological aspect of ancestor; IEA electronic annotation; ISS sequence or structural similarity

Binding to phosphatidylinositol-3,4,5-trisphosphate, a derivative of phosphatidylinositol in which the inositol ring is phosphorylated at the 3', 4' and 5' positions.

Genes annotated directly (8):
- ARAP3 (ArfGAP with RhoGAP domain, ankyrin repeat and PH domain 3): enables, IEA; IBA
- ADAP2 (ArfGAP with dual PH domains 2): enables, IBA; IEA
- OGT (O-linked N-acetylglucosamine (GlcNAc) transferase): enables, IEA; ISS
- MYO10 (myosin X): enables, IBA
- ARAP2 (ArfGAP with RhoGAP domain, ankyrin repeat and PH domain 2): enables, IEA; IBA
- ADAP1 (ArfGAP with dual PH domains 1): enables, IBA
- ARAP1 (ArfGAP with RhoGAP domain, ankyrin repeat and PH domain 1): enables, IEA; IBA
- FUNDC2 (FUN14 domain containing 2): enables, ISS

Genes annotated directly: enables, IEA (25):
- ARHGAP9 (Rho GTPase activating protein 9)
- ARRB1 (arrestin beta 1)
- BTK (Bruton tyrosine kinase)
- COMMD1 (copper metabolism domain containing 1)
- CYTH3 (cytohesin 3)
- DAPP1 (dual adaptor of phosphotyrosine and 3-phosphoinositides 1)
- DNM1 (dynamin 1)
- FCHSD2 (FCH and double SH3 domains 2)
- FERMT2 (FERM domain containing kindlin 2)
- GBF1 (golgi brefeldin A resistant guanine nucleotide exchange factor 1)
- HIP1R (huntingtin interacting protein 1 related)
- IQGAP1 (IQ motif containing GTPase activating protein 1)
- IQGAP2 (IQ motif containing GTPase activating protein 2)
- KIF16B (kinesin family member 16B)
- MAPKAP1 (MAPK associated protein 1)
- MYO1G (myosin IG)
- OBSCN (obscurin, cytoskeletal calmodulin and titin-interacting RhoGEF)
- PHLDA3 (pleckstrin homology like domain family A member 3)
- PIRT (phosphoinositide interacting regulator of transient receptor potential channels)
- PLA2G4E (phospholipase A2 group IVE)
- PLEKHB2 (pleckstrin homology domain containing B2)
- RACGAP1 (Rac GTPase activating protein 1)
- RAG2 (recombination activating 2)
- RS1 (retinoschisin 1)
- ZFYVE16 (zinc finger FYVE-type containing 16)

Identifier: GO:0005547
Synonyms: PIP3 binding
Parent terms: is a anion binding; is a phosphatidylinositol phosphate binding
